Category: Stress response: pathogen: lipid
Species: Caenorhabditis elegans
Database: WormCat

Genes (4):
- bus-1 (Acyltransferase)
- bus-18 (Lysophosphatidylinositol acyltransferase 10)
- dcar-1 (G-protein coupled receptors family 1 profile domain-containing protein)
- obr-1 (Oxysterol-binding protein)
